Disease: mitochondrial disease
Species: Homo sapiens
Database: GenCC gene-disease validity submissions
Identifier: MONDO:0044970

Genes (240):
- COA6 (cytochrome c oxidase assembly factor 6): definitive (autosomal recessive, ClinGen) PMID:22277967 PMID:22984289
- ABCB7: moderate (x-linked, ClinGen) PMID:10196363 PMID:11050011
- PDSS1: moderate (autosomal recessive, ClinGen) PMID:17332895 PMID:20889762
- MT-TH: definitive (mitochondrial, ClinGen) PMID:12682337 PMID:14967777
- MRPL3 (mitochondrial ribosomal protein L3): moderate (autosomal recessive, ClinGen) PMID:21786366 PMID:27815843
- NDUFB7: limited (autosomal recessive, ClinGen) PMID:27509854 PMID:27626371
- ISCA2: definitive (autosomal recessive, ClinGen) PMID:22323289 PMID:25539947
- MT-ATP8: limited (mitochondrial, ClinGen) PMID:19759059 PMID:20207608; limited (autosomal recessive, Illumina) PMID:19759059 PMID:22919063
- TARS2: definitive (autosomal recessive, ClinGen) PMID:24827421 PMID:33153448
- MT-TE: definitive (mitochondrial, ClinGen) PMID:7726154 PMID:7726155
- MT-TC: limited (mitochondrial, ClinGen) PMID:17724295 PMID:30030363
- VARS2: definitive (autosomal recessive, ClinGen) PMID:24827421 PMID:25058219
- SURF1 (SURF1 cytochrome c oxidase assembly factor): definitive (autosomal recessive, ClinGen) PMID:9837813 PMID:10443880
- MT-RNR1: definitive (mitochondrial, ClinGen) PMID:7689389 PMID:8285309
- ATP5F1D: limited (autosomal recessive, ClinGen) PMID:29478781 PMID:33340416
- MRPL50: moderate (autosomal recessive, PanelApp Australia) PMID:37148394
- LYRM7: definitive (autosomal recessive, ClinGen) PMID:23168492 PMID:24014394; strong (autosomal recessive, PanelApp Australia) PMID:24014394 PMID:26912632
- COX16: moderate (autosomal recessive, ClinGen) PMID:29355485 PMID:33169484
- NDUFS3: moderate (autosomal recessive, ClinGen) PMID:14729820 PMID:22499348
- NDUFA11: limited (autosomal recessive, ClinGen) PMID:18306244 PMID:24191001
- NDUFS1: definitive (autosomal recessive, ClinGen) PMID:11349233 PMID:20382551
- MIPEP: moderate (autosomal recessive, ClinGen) PMID:27391121 PMID:27799064
- SPG7: definitive (autosomal recessive, ClinGen) PMID:9635427 PMID:14722615
- BCS1L: definitive (autosomal recessive, ClinGen) PMID:17314340 PMID:17403714
- MT-TD: moderate (mitochondrial, ClinGen) PMID:3054486 PMID:7024270
- NDUFV2: definitive (autosomal recessive, ClinGen) PMID:12754703 PMID:19167255
- NDUFB11: definitive (x-linked, ClinGen) PMID:25772934 PMID:25921236
- DGUOK: definitive (autosomal recessive, ClinGen) PMID:11687800 PMID:17073823; strong (autosomal recessive, PanelApp Australia) PMID:11687800 PMID:12874104
- MICOS13: definitive (autosomal recessive, ClinGen) PMID:25997101 PMID:27485409; definitive (autosomal recessive, Illumina) PMID:25997101 PMID:27485409
- UQCRC2: moderate (autosomal recessive, ClinGen) PMID:23281071 PMID:28275242
- SCO1: definitive (autosomal recessive, ClinGen) PMID:11013136 PMID:19295170
- ATP5F1E: limited (autosomal recessive, ClinGen) PMID:20566710 PMID:33340416
- TSFM (Ts translation elongation factor, mitochondrial): definitive (autosomal recessive, ClinGen) PMID:17033963 PMID:21741925
- DNA2: moderate (autosomal dominant, ClinGen) PMID:23352259 PMID:31478350
- NDUFAF6: definitive (autosomal recessive, ClinGen) PMID:18614015 PMID:23509070
- FASTKD2: definitive (autosomal recessive, ClinGen) PMID:18771761 PMID:26370583
- IARS2: definitive (autosomal recessive, ClinGen) PMID:25130867 PMID:28328135
- PUS1 (pseudouridine synthase 1): definitive (autosomal recessive, ClinGen) PMID:15108122 PMID:17056637
- ATP5MK: moderate (autosomal recessive, ClinGen) PMID:21345788 PMID:21874297
- PNPLA8: definitive (autosomal recessive, ClinGen) PMID:25512002 PMID:29681094
- YME1L1: limited (autosomal recessive, ClinGen) PMID:22262461 PMID:26785494
- IDH2: definitive (autosomal dominant, ClinGen) PMID:20847235 PMID:24049096
- TK2: definitive (autosomal recessive, ClinGen) PMID:11687801 PMID:15639197
- NDUFA2: definitive (autosomal recessive, ClinGen) PMID:18513682 PMID:22822087
- MTPAP: definitive (autosomal recessive, ClinGen) PMID:15769737 PMID:20970105
- COQ9: definitive (autosomal recessive, ClinGen) PMID:19375058 PMID:20495179
- NDUFB3 (NADH:ubiquinone oxidoreductase subunit B3): definitive (autosomal recessive, ClinGen) PMID:22277967 PMID:22499348
- MRPL49: strong (autosomal recessive, PanelApp Australia) PMID:39417135
- ATP5PO: strong (autosomal recessive, ClinGen) PMID:21874297 PMID:34954817
- MRPL12 (mitochondrial ribosomal protein L12): limited (autosomal recessive, ClinGen) PMID:23603806 PMID:33340416
- MT-TY: definitive (mitochondrial, ClinGen) PMID:3295486 PMID:11071502
- MRPL44: definitive (autosomal recessive, ClinGen) PMID:23315540 PMID:25797485
- LIPT2: limited (autosomal recessive, ClinGen) PMID:28757203 PMID:28803783
- OXCT1: definitive (autosomal recessive, ClinGen) PMID:8751852 PMID:10964512
- MT-ND3: definitive (mitochondrial, ClinGen) PMID:11456298 PMID:14684687
- COX14: limited (autosomal recessive, ClinGen) PMID:22243966
- COX6A1: strong (autosomal recessive, ClinGen) PMID:20307258 PMID:25152455
- GUK1: limited (autosomal recessive, Ambry Genetics)
- COX20: definitive (autosomal recessive, ClinGen) PMID:22095077 PMID:23125284
- MT-TL1: definitive (mitochondrial, ClinGen) PMID:8254046 PMID:9323566; limited (mitochondrial, G2P) PMID:34075211
- ATP5F1A (ATP synthase F1 subunit alpha): moderate (autosomal recessive, Illumina) PMID:23596069 PMID:23599390
- MT-TF: definitive (mitochondrial, ClinGen) PMID:9636664 PMID:9771776
- NARS2: moderate (autosomal recessive, Illumina) PMID:25807530 PMID:26402642; definitive (autosomal recessive, ClinGen) PMID:25385316 PMID:25629079
- MARS2: definitive (autosomal recessive, ClinGen) PMID:22448145 PMID:25754315; strong (autosomal recessive, PanelApp Australia) PMID:16672289 PMID:25754315
- COQ4: definitive (autosomal recessive, ClinGen) PMID:18474229 PMID:25658047
- DAP3: strong (autosomal recessive, PanelApp Australia) PMID:39701103
- MT-ND4: definitive (mitochondrial, ClinGen) PMID:3201231 PMID:12707444
- MSTO1: definitive (autosomal recessive, ClinGen) PMID:9144213 PMID:17349998
- NDUFC2: moderate (autosomal recessive, ClinGen) PMID:27509854 PMID:32969598
- MRPS28: limited (autosomal recessive, ClinGen) PMID:11279123 PMID:30566640
- MRPS25: limited (autosomal recessive, ClinGen) PMID:11279123 PMID:31039582
- PARS2: moderate (autosomal recessive, ClinGen) PMID:25629079 PMID:27290639
- UQCC3: limited (autosomal recessive, ClinGen) PMID:25008109 PMID:33340416
- UQCRQ: limited (autosomal recessive, ClinGen) PMID:18439546 PMID:33340416
- TOMM70: moderate (autosomal recessive, PanelApp Australia) PMID:31907385 PMID:32356556
- MICU2: limited (autosomal recessive, ClinGen) PMID:24560927 PMID:26903221
- SDHAF1: definitive (autosomal recessive, ClinGen) PMID:19465911 PMID:22995659
- MRPS22: definitive (autosomal recessive, ClinGen) PMID:17873122 PMID:18539099
- MT-TV: definitive (mitochondrial, ClinGen) PMID:9450773 PMID:12056939
- BOLA3: definitive (autosomal recessive, ClinGen) PMID:21944046 PMID:22562699
- C1QBP (complement C1q binding protein): definitive (autosomal recessive, ClinGen) PMID:9305894 PMID:22904065
- PYROXD2: limited (autosomal recessive, PanelApp Australia) PMID:35055180
- MT-TS2: definitive (mitochondrial, ClinGen) PMID:9792552 PMID:10090882
- OGDH (oxoglutarate dehydrogenase): definitive (autosomal recessive, ClinGen) PMID:32383294 PMID:33340416
- NDUFB9: limited (autosomal recessive, ClinGen) PMID:22200994 PMID:27509854
- COX7B: limited (x-linked, ClinGen) PMID:23122588 PMID:33340416
- PET100: definitive (autosomal recessive, ClinGen) PMID:8702496 PMID:24462369
- TYMP: definitive (autosomal recessive, ClinGen) PMID:9924029 PMID:12077348
- GARS1: moderate (autosomal recessive, PanelApp Australia) PMID:24669931 PMID:28594869
- MRPL38: limited (autosomal recessive, ClinGen) PMID:33340416 PMID:35379322
- SUCLA2: definitive (autosomal recessive, ClinGen) PMID:15877282 PMID:17287286
- SLC25A10: limited (autosomal recessive, ClinGen) PMID:16027120 PMID:29211846
- MT-ND1: definitive (mitochondrial, ClinGen) PMID:1928099 PMID:10775530
- MT-TN: definitive (mitochondrial, ClinGen) PMID:7980504 PMID:8254046
- SDHD: limited (autosomal recessive, ClinGen) PMID:24367056 PMID:26008905
- NDUFV1: definitive (autosomal recessive, ClinGen) PMID:10080174 PMID:11349233
- TAMM41: moderate (autosomal recessive, ClinGen) PMID:29253589 PMID:33340416
- PNPLA4: limited (x-linked, PanelApp Australia) PMID:26741492
- FBXL4: definitive (autosomal recessive, ClinGen) PMID:23993193 PMID:23993194
- MT-TQ: limited (mitochondrial, ClinGen) PMID:10996779 PMID:11171912
- OXA1L: limited (autosomal recessive, ClinGen) PMID:30201738 PMID:33340416
- COX10: definitive (autosomal recessive, ClinGen) PMID:10767350 PMID:12928484
- TMEM65: limited (autosomal recessive, ClinGen) PMID:26403541 PMID:28295037; moderate (autosomal recessive, PanelApp Australia) PMID:28295037
- FOXRED1 (FAD dependent oxidoreductase domain containing 1): definitive (autosomal recessive, ClinGen) PMID:20818383 PMID:20858599
- NDUFAF5: definitive (autosomal recessive, ClinGen) PMID:18940309 PMID:19542079
- MRPS2: moderate (autosomal recessive, ClinGen) PMID:29576219 PMID:33340416
- NDUFAF4: definitive (autosomal recessive, ClinGen) PMID:18179882 PMID:28853723
- COX5A: moderate (autosomal recessive, ClinGen) PMID:17761683 PMID:28247525
- EARS2: definitive (autosomal recessive, ClinGen) PMID:22492562 PMID:27117034
- MPC1 (mitochondrial pyruvate carrier 1): definitive (autosomal recessive, ClinGen) PMID:22628558 PMID:33340416
- MRPS16: limited (autosomal recessive, ClinGen) PMID:15505824
- MTRFR: definitive (autosomal recessive, ClinGen) PMID:20598281 PMID:22821833
- LRPPRC: definitive (autosomal recessive, ClinGen) PMID:12529507 PMID:20677761
- NNT: definitive (autosomal recessive, ClinGen) PMID:22634753 PMID:23747984
- NDUFA6: moderate (autosomal recessive, ClinGen) PMID:27509854 PMID:27626371
- NDUFAF3 (NADH:ubiquinone oxidoreductase complex assembly factor 3): definitive (autosomal recessive, ClinGen) PMID:19463981 PMID:22387847
- NDUFS2: definitive (autosomal recessive, ClinGen) PMID:11220739 PMID:11278828
- RMND1 (required for meiotic nuclear division 1 homolog): definitive (autosomal recessive, ClinGen) PMID:23022099 PMID:25058219
- WARS2: definitive (autosomal recessive, ClinGen) PMID:28236339 PMID:28650581
- ACO2: strong (autosomal dominant, ClinGen) PMID:33028849 PMID:34056600; definitive (autosomal recessive, ClinGen) PMID:22405087 PMID:23438437
- MT-TW: definitive (mitochondrial, ClinGen) PMID:7695240 PMID:9266739
- NDUFB8: moderate (autosomal recessive, ClinGen) PMID:27626371 PMID:29429571
- TTC19: definitive (autosomal recessive, ClinGen) PMID:21278747 PMID:24397319
- ISCU (iron-sulfur cluster assembly enzyme): definitive (autosomal recessive, ClinGen) PMID:1918374 PMID:8254022
- PMPCA: definitive (autosomal recessive, ClinGen) PMID:25808372 PMID:26657514
- MT-ATP6: definitive (mitochondrial, ClinGen) PMID:1456751 PMID:1550128
- CHCHD10: definitive (autosomal dominant, ClinGen) PMID:24934289 PMID:25113787
- NFU1: definitive (autosomal recessive, ClinGen) PMID:21944046 PMID:22077971
- COX4I1: limited (autosomal recessive, ClinGen) PMID:28766551 PMID:30030519
- MT-CO2: definitive (mitochondrial, ClinGen) PMID:10205264 PMID:10486321
- MRPL24: limited (autosomal recessive, ClinGen) PMID:32344152 PMID:33340416
- CRLS1: moderate (autosomal recessive, ClinGen) PMID:31914590 PMID:33340416
- MT-TA: definitive (mitochondrial, ClinGen) PMID:11715067 PMID:14569122
- SLC25A3: moderate (autosomal recessive, ClinGen) PMID:17273968 PMID:21763135
- FARS2: definitive (autosomal recessive, ClinGen) PMID:22499341 PMID:22833457
- AARS2 (alanyl-tRNA synthetase 2, mitochondrial): definitive (autosomal recessive, ClinGen) PMID:21549344 PMID:24808023
- MT-CYB: definitive (mitochondrial, ClinGen) PMID:8910895 PMID:9894887
- PDHA1: definitive (x-linked, ClinGen) PMID:8664900 PMID:9187674
- MT-TR: moderate (mitochondrial, ClinGen) PMID:15286228 PMID:17013393
- COA8: definitive (autosomal recessive, ClinGen) PMID:25175347 PMID:29577824
- MPV17: definitive (autosomal recessive, ClinGen) PMID:1696177 PMID:16582910
- COA7: definitive (autosomal recessive, ClinGen) PMID:24333015 PMID:27683825
- SDHA: limited (autosomal dominant, ClinGen) PMID:1511876 PMID:10976639; definitive (autosomal recessive, ClinGen) PMID:1511876 PMID:7550341
- TMEM126B: definitive (autosomal recessive, ClinGen) PMID:22982022 PMID:27290639
- NDUFA12: definitive (autosomal recessive, ClinGen) PMID:21617257 PMID:24717771
- MT-TP: definitive (mitochondrial, ClinGen) PMID:7689388 PMID:11196116
- PET117: limited (autosomal recessive, ClinGen) PMID:27977873 PMID:28386624
- GTPBP3: definitive (autosomal recessive, ClinGen) PMID:25434004 PMID:28732077
- MGME1: definitive (autosomal recessive, ClinGen) PMID:23313956 PMID:28711739
- TUFM: moderate (autosomal recessive, ClinGen) PMID:17160893 PMID:19524667
- GFER: definitive (autosomal recessive, ClinGen) PMID:19409522 PMID:26018198
- COQ5: moderate (autosomal recessive, ClinGen) PMID:21937992 PMID:25152161
- UQCRH: limited (autosomal recessive, ClinGen) PMID:33340416 PMID:34750991
- MT-TK: definitive (mitochondrial, ClinGen) PMID:1361099 PMID:7739567
- COQ2: definitive (autosomal recessive, ClinGen) PMID:16400613 PMID:17332895
- COX6A2: moderate (autosomal recessive, ClinGen) PMID:8241294 PMID:11788423
- NDUFS8: definitive (autosomal recessive, ClinGen) PMID:9837812 PMID:15159508
- MRPS14: limited (autosomal recessive, ClinGen) PMID:30358850 PMID:33340416
- GOT2: moderate (autosomal recessive, ClinGen) PMID:31422819 PMID:33340416
- COX11: limited (autosomal recessive, ClinGen) PMID:33340416 PMID:36030551
- D2HGDH: definitive (autosomal recessive, ClinGen) PMID:15609246 PMID:16081310
- DARS2: definitive (autosomal recessive, ClinGen) PMID:17384640 PMID:21493805
- NDUFAF1: moderate (autosomal recessive, ClinGen) PMID:17557076 PMID:18940309
- MT-TG: moderate (mitochondrial, ClinGen) PMID:8079988 PMID:9199564
- NDUFA1: moderate (x-linked, ClinGen) PMID:10200266 PMID:15293270
- NDUFA8: moderate (autosomal recessive, ClinGen) PMID:27626371 PMID:27626380
- TIMM22: moderate (autosomal recessive, PanelApp Australia) PMID:30452684; limited (autosomal recessive, ClinGen) PMID:30452684 PMID:33340416
- PDE12: limited (autosomal recessive, Ambry Genetics); strong (autosomal recessive, PanelApp Australia) PMID:39567835
- MT-ND4L: limited (mitochondrial, ClinGen) PMID:8680405 PMID:11935318
- NDUFB10: moderate (autosomal recessive, ClinGen) PMID:19672299 PMID:27509854; strong (autosomal recessive, PanelApp Australia) PMID:28040730 PMID:32025618
- ATP5MC3: limited (autosomal dominant, ClinGen) PMID:33340416 PMID:34636445
- TIMMDC1: definitive (autosomal recessive, ClinGen) PMID:24191001 PMID:24344204
- MT-TT: moderate (mitochondrial, ClinGen) PMID:1645537 PMID:8769114
- PDHX: definitive (autosomal recessive, ClinGen) PMID:12557299 PMID:14518830
- COX8A: limited (autosomal recessive, ClinGen) PMID:26685157 PMID:30030519; limited (autosomal recessive, LiferaOmics) PMID:26685157
- NUBPL: definitive (autosomal recessive, ClinGen) PMID:20818383 PMID:22826544
- TRMT10C: moderate (autosomal recessive, ClinGen) PMID:27132592 PMID:33886802
- SARS2: moderate (autosomal recessive, ClinGen) PMID:21255763 PMID:24034276
- NDUFAF2: definitive (autosomal recessive, ClinGen) PMID:16200211 PMID:19384974
- TRIT1: definitive (autosomal recessive, ClinGen) PMID:24901367 PMID:26857223
- SFXN4: definitive (autosomal recessive, ClinGen) PMID:24119684 PMID:31059822
- AGK: definitive (autosomal recessive, ClinGen) PMID:22284826 PMID:25208612
- MIEF2: limited (autosomal recessive, ClinGen) PMID:29361167 PMID:33340416
- MT-TS1: definitive (mitochondrial, ClinGen) PMID:7581383 PMID:7669057
- COXFA4 (cytochrome c oxidase associated subunit FA4): definitive (autosomal recessive, ClinGen) PMID:22902835 PMID:23746447
- NDUFS6: definitive (autosomal recessive, ClinGen) PMID:15372108 PMID:19259137
- NDUFS7: definitive (autosomal recessive, ClinGen) PMID:10360771 PMID:12049648
- COQ8B: definitive (autosomal recessive, ClinGen) PMID:24270420 PMID:32381600
- NDUFAF8: moderate (autosomal recessive, ClinGen) PMID:27499296 PMID:31866046
- RARS2: definitive (autosomal recessive, ClinGen) PMID:17847012 PMID:20635367
- NDUFS4: definitive (autosomal recessive, ClinGen) PMID:9463323 PMID:10944442
- TRMT5: definitive (autosomal recessive, ClinGen) PMID:26189817 PMID:29021354
- MRPS7 (mitochondrial ribosomal protein S7): limited (autosomal recessive, ClinGen) PMID:25556185 PMID:33340416
- TACO1: definitive (autosomal recessive, ClinGen) PMID:19503089 PMID:25044680
- MT-TM: definitive (mitochondrial, ClinGen) PMID:9452079 PMID:9633749
- SLC25A1: definitive (autosomal recessive, ClinGen) PMID:23393310 PMID:23561848
- TMEM126A: definitive (autosomal recessive, ClinGen) PMID:19327736 PMID:20405026
- MRPL39: moderate (autosomal recessive, ClinGen) PMID:33340416 PMID:37133451
- MRPS23: limited (autosomal recessive, ClinGen) PMID:26741492 PMID:33340416
- COA3: limited (autosomal recessive, ClinGen) PMID:22610097 PMID:23260140
- MTO1 (mitochondrial tRNA translation optimization 1): definitive (autosomal recessive, ClinGen) PMID:22608499 PMID:23929671
- PRORP: definitive (autosomal recessive, ClinGen) PMID:27498866 PMID:31455609
- SDHB: definitive (autosomal recessive, ClinGen) PMID:17056719 PMID:22972948
- NDUFA13: moderate (autosomal recessive, ClinGen) PMID:15367666 PMID:25901006
- ELAC2: definitive (autosomal recessive, ClinGen) PMID:21146608 PMID:21593607
- CYC1: moderate (autosomal recessive, ClinGen) PMID:23910460 PMID:27074787
- SLC25A4: definitive (autosomal recessive, G2P) PMID:16155110 PMID:22187496
- NAXD: definitive (autosomal recessive, ClinGen) PMID:30576410 PMID:31755961
- UQCRFS1: moderate (autosomal recessive, ClinGen) PMID:2538628 PMID:22028811
- MT-RNR2: limited (mitochondrial, ClinGen) PMID:17761147 PMID:24367055
- SCO2 (synthesis of cytochrome C oxidase 2): definitive (autosomal recessive, ClinGen) PMID:10545952 PMID:10749987
- LIAS (lipoic acid synthetase): moderate (autosomal recessive, ClinGen) PMID:16135825 PMID:22152680
- NDUFA9: moderate (autosomal recessive, ClinGen) PMID:22114105 PMID:23223238
- UQCRB: limited (autosomal recessive, ClinGen) PMID:12709789 PMID:33340416
- MT-CO3 (mitochondrially encoded cytochrome c oxidase III): definitive (mitochondrial, ClinGen) PMID:7496173 PMID:8630495
- SLC25A26: definitive (autosomal recessive, ClinGen) PMID:26522469 PMID:33608280
- UQCC2: moderate (autosomal recessive, ClinGen) PMID:24385928 PMID:28804536
- TRMU: definitive (autosomal recessive, ClinGen) PMID:19732863 PMID:21153446
- MT-TL2: definitive (mitochondrial, ClinGen) PMID:8923013 PMID:12398839
- MICU1 (mitochondrial calcium uptake 1): definitive (autosomal recessive, ClinGen) PMID:24336167 PMID:27477272
- MT-ND6: definitive (mitochondrial, ClinGen) PMID:2018041 PMID:8622678
- APOO (apolipoprotein O): limited (x-linked, Ambry Genetics); moderate (x-linked, PanelApp Australia) PMID:32439808 PMID:37649161
- MT-ND2: moderate (mitochondrial, ClinGen) PMID:12192017 PMID:15781840
- TMEM70: definitive (autosomal recessive, ClinGen) PMID:18953340 PMID:19103153
- MT-CO1 (mitochondrially encoded cytochrome c oxidase I): definitive (mitochondrial, ClinGen) PMID:10441567 PMID:10980727
- COA5: limited (autosomal recessive, ClinGen) PMID:21457908 PMID:33340416
- IBA57: definitive (autosomal recessive, ClinGen) PMID:23462291 PMID:25609768
- MT-ND5: definitive (mitochondrial, ClinGen) PMID:9299505 PMID:11938446
- NAXE: definitive (autosomal recessive, ClinGen) PMID:27122014 PMID:27616477
- ATPAF2: limited (autosomal recessive, ClinGen) PMID:2142305 PMID:14757859
- NDUFA10: moderate (autosomal recessive, ClinGen) PMID:19672299 PMID:21150889
- SLC25A12: moderate (autosomal recessive, ClinGen) PMID:9722566 PMID:15987682
- L2HGDH: definitive (autosomal recessive, ClinGen) PMID:15385440 PMID:16134148
- YARS2: definitive (autosomal recessive, ClinGen) PMID:20598274 PMID:22504945
- COX4I2: limited (autosomal recessive, ClinGen) PMID:19268275 PMID:22730437
- MT-TI: definitive (mitochondrial, ClinGen) PMID:1632786 PMID:7646516
- COX15: definitive (autosomal recessive, ClinGen) PMID:12474143 PMID:15235026
- LIG3: definitive (autosomal recessive, ClinGen) PMID:21390131 PMID:33340416
- CARS2: moderate (autosomal recessive, ClinGen) PMID:25361775 PMID:25787132
- COX6B1: definitive (autosomal recessive, ClinGen) PMID:9199249 PMID:18499082

Shown not to apply (5):
- SDHC (succinate dehydrogenase complex subunit C): no known disease relationship (unknown, ClinGen) PMID:31469588 PMID:33162331
- UQCRC1 (ubiquinol-cytochrome c reductase core protein 1): disputed evidence (autosomal dominant, ClinGen) PMID:33141179 PMID:33340416
- CEP89 (centrosomal protein 89): disputed evidence (autosomal recessive, ClinGen) PMID:23575228
- NDUFAF7 (NADH:ubiquinone oxidoreductase complex assembly factor 7): disputed evidence (autosomal dominant, ClinGen) PMID:24838397 PMID:27509854
- SPG7 : disputed evidence (autosomal dominant, ClinGen)
